GO term: anterograde axonal transport
Species: Mus musculus
Database: Gene Ontology annotations
Description: The directed movement of organelles or molecules along microtubules from the cell body toward the cell periphery in nerve cell axons.
Identifier: GO:0008089
Synonyms: anterograde axon cargo transport
Parent terms: is a axonal transport
Child terms with annotated genes: anterograde synaptic vesicle transport (19); anterograde axonal transport of mitochondrion (6); anterograde axonal protein transport (9); anterograde neuronal dense core vesicle transport (4)
Aspect: biological process
Evidence codes: IBA biological aspect of ancestor; IDA direct assay; IEA electronic annotation; IMP mutant phenotype; ISO sequence orthology; ISS sequence or structural similarity

Genes annotated directly (26):
- Dtnbp1 (dystrobrevin binding protein 1): involved in, IMP PMID:21998198
- Hap1 (huntingtin-associated protein 1): involved in, IMP PMID:24355921; ISS; ISO
- Ap3b2 (adaptor-related protein complex 3, beta 2 subunit): involved in, IMP PMID:21998198
- Nefl (neurofilament, light polypeptide): involved in, IEA; ISO
- Kif21a (kinesin family member 21A): involved in, ISO; IEA
- Arl8b (ADP-ribosylation factor-like 8B): involved in, IDA PMID:30174114; IBA; IEA
- Ap3s2 (adaptor-related protein complex 3, sigma 2 subunit): involved in, IMP PMID:21998198
- Bloc1s2 (biogenesis of lysosomal organelles complex-1, subunit 2): involved in, IMP PMID:21998198
- Ap3d1 (adaptor-related protein complex 3, delta 1 subunit): involved in, IMP PMID:21998198
- Spg7 (SPG7, paraplegin matrix AAA peptidase subunit): acts upstream of or within, IMP PMID:14722615
- Kif3a (kinesin family member 3A): involved in, IBA
- Bloc1s4 (biogenesis of lysosomal organelles complex-1, subunit 4, cappuccino): involved in, IMP PMID:21998198
- Bloc1s3 (biogenesis of lysosomal organelles complex-1, subunit 3): involved in, IMP PMID:21998198
- Sod1 (superoxide dismutase 1, soluble): involved in, IMP PMID:20510358
- Mgarp (mitochondria localized glutamic acid rich protein): involved in, IMP PMID:19528298; IEA
- Ap3m1 (adaptor-related protein complex 3, mu 1 subunit): involved in, IMP PMID:21998198; IEA
- Snapin (SNAP-associated protein): involved in, IMP PMID:21998198
- Rab21 (RAB21, member RAS oncogene family): involved in, ISO; IEA
- Arl8a (ADP-ribosylation factor-like 8A): involved in, IDA PMID:30174114; IBA; IEA
- Ap3s1 (adaptor-related protein complex 3, sigma 1 subunit): involved in, IMP PMID:21998198
- Bloc1s5 (biogenesis of lysosomal organelles complex-1, subunit 5, muted): involved in, IMP PMID:21998198
- Ap3b1 (adaptor-related protein complex 3, beta 1 subunit): involved in, IMP PMID:21998198
- Bloc1s6 (biogenesis of lysosomal organelles complex-1, subunit 6, pallidin): involved in, IMP PMID:21998198
- Ap3m2 (adaptor-related protein complex 3, mu 2 subunit): involved in, IMP PMID:21998198; IEA
- Bloc1s1 (biogenesis of lysosomal organelles complex-1, subunit 1): involved in, IMP PMID:21998198
- Spast (spastin): involved in, IMP PMID:19453301

Genes annotated directly: involved in, ISO (4):
Kif2a Ank3 Caly Kif1a

Further genes annotated to more specific terms (17):
- Kifc2 (kinesin family member C2)
- Trim46 (tripartite motif-containing 46)
- Agtpbp1 (ATP/GTP binding protein 1)
- Rab27b (RAB27B, member RAS oncogene family)
- Kif5a (kinesin family member 5A)
- Kif1c (kinesin family member 1C)
- Kif5b (kinesin family member 5B)
- Neto1 (neuropilin (NRP) and tolloid (TLL)-like 1)
- Sybu (syntabulin (syntaxin-interacting))
- Map1a (microtubule-associated protein 1 A)
- Hspb1 (heat shock protein family B (small) member 1)
- Agbl4 (ATP/GTP binding protein-like 4)
- Kif5c (kinesin family member 5C)
- Dlg2 (discs large MAGUK scaffold protein 2)
- Madd (MAP-kinase activating death domain)
- Mapk8ip3 (mitogen-activated protein kinase 8 interacting protein 3)
- Kif1b (kinesin family member 1B)
